H4C16 (Homo sapiens): relations recorded in curated interaction databases (part 2 of 3)

H4C16 interacts with HIRIP3 (BioGRID) [PMID 22863883, 30804502]; HJURP (IntAct/BioGRID) [PMID 19410544, 20080577, 21478274, 33961781]; HLA-A (BIND) [PMID 15688035]; HLTF (BioGRID) [PMID 27248496, 30804502]; HMBOX1 (BioGRID) [PMID 30804502]; HMG20A (BioGRID) [PMID 27248496, 30804502]; HMG20B (BioGRID) [PMID 30804502]; HMGA1 (IntAct/BioGRID) [PMID 30021884, 30804502, 35271311]; HMGA2 (BioGRID) [PMID 36835656]; HMGB1 (IntAct/BioGRID) [PMID 29721183, 30804502]; HMGB2 (BioGRID) [PMID 27248496]; HMGN1 (BIND/BioGRID) [PMID 15345777, 30804502]; HMGN2 (IntAct/BioGRID) [PMID 30021884, 30804502]; HMGN3 (BioGRID) [PMID 30804502]; HMGN4 (BioGRID) [PMID 30804502, 33961781]; HMGN5 (BioGRID) [PMID 30804502, 35271311]; HMGXB4 (BioGRID) [PMID 30804502]; HNRNPA0 (BioGRID) [PMID 27248496, 30804502]; HNRNPA1 (BioGRID) [PMID 30804502]; HNRNPA2B1 (BioGRID) [PMID 27248496, 30804502]; HNRNPA3 (IntAct/BioGRID) [PMID 24502978, 27248496, 30804502]; HNRNPAB (BioGRID) [PMID 27248496, 30804502]; HNRNPC (BioGRID) [PMID 27248496, 30804502]; HNRNPCL2 (IntAct) [PMID 24502978]; HNRNPD (BioGRID) [PMID 26318153, 27248496, 30804502].
H4C16 interacts with HNRNPDL (BioGRID) [PMID 30804502]; HNRNPF (BioGRID) [PMID 30804502]; HNRNPH1 (IntAct/BioGRID) [PMID 24502978, 30804502]; HNRNPH2 (BioGRID) [PMID 30804502]; HNRNPH3 (BioGRID) [PMID 30804502]; HNRNPK (BioGRID) [PMID 30804502]; HNRNPL (BioGRID) [PMID 30804502]; HNRNPM (BioGRID) [PMID 30804502]; HNRNPR (BioGRID) [PMID 30804502, 35831314]; HNRNPU (IntAct/BioGRID) [PMID 24502978, 30804502]; HNRNPUL1 (BioGRID) [PMID 27248496, 30804502]; HNRNPUL2-BSCL2 (BioGRID) [PMID 30804502]; HOMEZ (BioGRID) [PMID 30804502]; HOXA10 (BioGRID) [PMID 30804502]; HOXA11 (BioGRID) [PMID 30804502]; HOXA3 (BioGRID) [PMID 30804502]; HOXC10 (BIND/BioGRID) [PMID 15616580, 30804502]; HOXC11 (BioGRID) [PMID 30804502]; HOXC8 (BIND) [PMID 15616580]; HOXC9 (BioGRID) [PMID 30804502]; HOXD9 (BioGRID) [PMID 30804502]; HP1BP3 (BioGRID) [PMID 30804502]; HPF1 (BioGRID) [PMID 27067600]; HSF1 (BioGRID) [PMID 36339263]; HSP90B1 (BioGRID) [PMID 27248496].
H4C16 interacts with HSPA1A (BioGRID) [PMID 27248496, 30804502]; HSPA1B (BioGRID) [PMID 27248496, 30804502]; HSPA4L (BioGRID) [PMID 27248496]; HSPA5 (BioGRID) [PMID 30804502, 35831314, 36042349]; HSPA6 (BioGRID) [PMID 30804502]; HSPA7 (IntAct/BioGRID) [PMID 27248496, 30021884, 30804502]; HSPA8 (BioGRID) [PMID 27248496, 30804502, 32687490]; HSPA9 (BioGRID) [PMID 30804502]; HSPB1 (BioGRID) [PMID 30804502]; HSPD1 (BioGRID) [PMID 30804502]; HSPH1 (BioGRID) [PMID 22863883, 27248496]; HTATSF1 (BioGRID) [PMID 30804502]; HTT (IntAct) [PMID 32814053]; HULC (BioGRID) [PMID 32572027]; IARS1 (BioGRID) [PMID 27248496]; IFI16 (BioGRID) [PMID 30804502]; IFI6 (BIND) [PMID 15502823]; IFNAR1 (BIND) [PMID 15345777]; IFNGR2 (BIND) [PMID 15345777]; IGFBP3 (BioGRID) [PMID 30725116]; IGFBP6 (BIND) [PMID 15616580]; IGSF3 (IntAct/BioGRID) [PMID 30021884]; IK (BioGRID) [PMID 30804502]; IKBIP (BioGRID) [PMID 30804502]; IL10RB (BIND) [PMID 15345777].
H4C16 interacts with IL12B (IntAct) [PMID 21310195]; IL2 (IntAct) [PMID 23543754]; ILF2 (BioGRID) [PMID 30804502]; ILF3 (BioGRID) [PMID 30804502]; ILVBL (BioGRID) [PMID 30804502]; IMPDH2 (BioGRID) [PMID 34079125]; ING1 (BioGRID) [PMID 30804502]; ING2 (BioGRID) [PMID 30804502]; ING3 (BioGRID) [PMID 30804502]; ING4 (BioGRID) [PMID 30804502]; ING5 (BioGRID) [PMID 30804502]; INIP (BioGRID) [PMID 30804502]; INO80 (IntAct/BioGRID) [PMID 19014934, 27248496, 29643506, 30804502]; INO80B (IntAct) [PMID 29643506]; INO80B-WBP1 (BioGRID) [PMID 30804502]; INO80C (BioGRID) [PMID 30804502]; INO80D (BioGRID) [PMID 30804502]; INO80E (BioGRID) [PMID 30804502]; INTS1 (BioGRID) [PMID 27248496, 30804502]; INTS10 (BioGRID) [PMID 30804502]; INTS11 (BioGRID) [PMID 30804502]; INTS12 (BioGRID) [PMID 30804502]; INTS13 (BioGRID) [PMID 30804502]; INTS14 (BioGRID) [PMID 27248496, 30804502]; INTS2 (BioGRID) [PMID 30804502].
H4C16 interacts with INTS3 (BioGRID) [PMID 30804502]; INTS4 (BioGRID) [PMID 30804502]; INTS5 (BioGRID) [PMID 30804502]; INTS6 (BioGRID) [PMID 30804502]; INTS7 (BioGRID) [PMID 30804502]; INTS9 (BioGRID) [PMID 30804502]; IPO4 (IntAct/BioGRID) [PMID 28514442, 33961781, 35831314]; IPO5 (BioGRID) [PMID 27248496]; IPO8 (BIND) [PMID 15616580]; IPO9 (IntAct) [PMID 24463511]; IQANK1 (IntAct) [PMID 24502978]; ISG20L2 (BioGRID) [PMID 30804502]; ISY1 (BioGRID) [PMID 30804502]; ITFG1 (BioGRID) [PMID 25437307]; ITGA4 (BioGRID) [PMID 22623428]; ITPR3 (BIND/BioGRID) [PMID 15688035, 30804502]; ITSN1 (BIND) [PMID 15345777]; IVL (IntAct) [PMID 26763441]; IWS1 (BioGRID) [PMID 30804502]; JADE1 (BioGRID) [PMID 29382722]; JADE3 (BioGRID) [PMID 30804502]; JAZF1 (BioGRID) [PMID 30804502]; JDP2 (BioGRID) [PMID 30804502]; JMJD1C (BioGRID) [PMID 30804502]; JMJD4 (IntAct) [PMID 24360279].
H4C16 interacts with JMJD6 (BioGRID) [PMID 22863883, 29373688]; JPH2 (IntAct/BioGRID) [PMID 30021884]; JRKL (BioGRID) [PMID 30804502]; JUN (IntAct/BioGRID) [PMID 25609649, 30804502]; JUNB (BioGRID) [PMID 30804502]; JUND (BioGRID) [PMID 30804502]; KANSL1 (BioGRID) [PMID 30804502]; KANSL2 (BioGRID) [PMID 30804502]; KANSL3 (BioGRID) [PMID 30804502]; KARS1 (BioGRID) [PMID 30804502]; KAT14 (BioGRID) [PMID 19103755, 30804502, 30890647]; KAT2A (BioGRID) [PMID 8684459, 14752096, 16096645, 16287840, 18206973, 30804502]; KAT2B (BIND/BioGRID) [PMID 8684459, 10777601, 10891493, 10958685, 11163245, 11818576 and 11 more]; KAT5 (IntAct/BioGRID) [PMID 10966108, 15005629, 16287840, 16844118, 19783983, 20351180 and 8 more]; KAT6A (BioGRID) [PMID 11742995, 17925393, 23431171, 26625199, 30804502, 36180891]; KAT7 (BioGRID) [PMID 15963510, 19393168, 20129055, 26625199, 27248496, 29382722 and 1 more]; KAT8 (BioGRID) [PMID 16227571, 19766566, 23415232, 30804502]; KCNAB1 (BIND) [PMID 15688037]; KCNJ15 (BIND) [PMID 15345777]; KDM1A (BioGRID) [PMID 30804502, 34079125]; KDM1B (BioGRID) [PMID 30804502]; KDM2A (IntAct/BioGRID) [PMID 24981860, 30804502]; KDM2B (BioGRID) [PMID 30804502]; KDM4A (IntAct/BioGRID) [PMID 16415788, 17190600, 22373579]; KDM4B (IntAct) [PMID 22373579].
H4C16 interacts with KDM5A (BioGRID) [PMID 30804502]; KDM6A (BioGRID) [PMID 30804502]; KHDRBS1 (BioGRID) [PMID 30804502]; KIF11 (BioGRID) [PMID 27248496]; KIF14 (BioGRID) [PMID 31586073]; KIF18B (BioGRID) [PMID 27248496, 30804502]; KIF20A (BioGRID) [PMID 30804502, 31586073]; KIF22 (BioGRID) [PMID 30804502]; KIF23 (BioGRID) [PMID 30804502, 31586073]; KIF2C (BioGRID) [PMID 30804502]; KIF3A (IntAct) [PMID 30021884]; KIF4A (BioGRID) [PMID 27248496, 30804502]; KLF13 (BioGRID) [PMID 30804502]; KLF16 (BioGRID) [PMID 30804502]; KLF4 (BioGRID) [PMID 30804502]; KLF5 (BioGRID) [PMID 30804502]; KLHL20 (BioGRID) [PMID 33961781]; KMT2A (BioGRID) [PMID 16878130, 20452361, 27248496, 30804502]; KMT2B (BioGRID) [PMID 30804502]; KMT2C (BioGRID) [PMID 30604749, 30804502, 31127101]; KMT2D (BioGRID) [PMID 30604749, 30804502, 31127101]; KMT5A (IntAct/BioGRID) [PMID 12121615, 15933069, 15933070, 15964846, 18418072, 18512960 and 3 more]; KMT5B (BioGRID) [PMID 15145825]; KMT5C (BioGRID) [PMID 15145825]; KNOP1 (BioGRID) [PMID 30804502].
H4C16 interacts with KPNA2 (BioGRID) [PMID 30804502]; KPNA4 (IntAct) [PMID 22810585]; KPNA5 (IntAct) [PMID 22810585]; KPNB1 (BioGRID) [PMID 30804502]; KRR1 (BioGRID) [PMID 33961781]; KRT17 (BioGRID) [PMID 29859926]; KRT18 (BioGRID) [PMID 27248496, 30804502]; KRT19 (BioGRID) [PMID 27248496]; KRT6B (BIND) [PMID 15616580]; KRT8 (BIND/BioGRID) [PMID 15616580, 27248496]; KRTAP6-3 (BIND) [PMID 15345777]; KTN1 (BioGRID) [PMID 30804502]; L3MBTL1 (IntAct/BioGRID) [PMID 16415788, 17540172, 18026117]; L3MBTL2 (BioGRID) [PMID 20385135, 21596310, 24369422, 30804502]; L3MBTL3 (BioGRID) [PMID 30804502]; LAMA4 (BIND) [PMID 15688035]; LARP1B (IntAct/BioGRID) [PMID 30021884]; LARP7 (BioGRID) [PMID 26725010, 29845934]; LARS1 (BioGRID) [PMID 27248496]; LAS1L (BioGRID) [PMID 30804502]; LATS1 (BioGRID) [PMID 35941108]; LBR (BioGRID) [PMID 22052904, 30804502]; LCA5L (BIND) [PMID 15345777]; LCOR (BioGRID) [PMID 30804502]; LDLR (BioGRID) [PMID 30804502].
H4C16 interacts with LEMD2 (BioGRID) [PMID 30804502]; LEMD3 (BioGRID) [PMID 30804502]; LEO1 (BioGRID) [PMID 30804502]; LGALS9 (BioGRID) [PMID 31995728]; LIG3 (BioGRID) [PMID 27248496, 30804502]; LIN37 (IntAct/BioGRID) [PMID 17531812, 30804502]; LIN52 (BioGRID) [PMID 30804502]; LIN54 (IntAct/BioGRID) [PMID 17531812, 30804502]; LIN9 (BioGRID) [PMID 30804502]; LINC00479 (BIND) [PMID 15345777]; LLPH (BioGRID) [PMID 30804502]; LMNA (BioGRID) [PMID 25948554, 27248496, 30419336, 30804502]; LMNB1 (BioGRID) [PMID 30804502, 35271311]; LMNB2 (BioGRID) [PMID 30804502]; LMO3 (IntAct) [PMID 32814053]; LMO7 (BioGRID) [PMID 30804502]; LOXL2 (BioGRID) [PMID 31409639]; LRBA (BIND) [PMID 15616580]; LRIF1 (BioGRID) [PMID 30804502]; LRPPRC (IntAct/BioGRID) [PMID 24502978, 27248496]; LRRC59 (BioGRID) [PMID 30804502]; LRRK2 (IntAct) [PMID 31046837]; LRWD1 (BioGRID) [PMID 20850016, 27248496, 30804502]; LSM2 (BioGRID) [PMID 30804502]; LSM3 (BioGRID) [PMID 30804502].
H4C16 interacts with LSM4 (BioGRID) [PMID 30804502]; LSM5 (BioGRID) [PMID 30804502]; LSM6 (BioGRID) [PMID 30804502]; LSM7 (BioGRID) [PMID 30804502]; LTF (BIND) [PMID 15688037]; LUC7L (BioGRID) [PMID 30804502]; LUC7L2 (BioGRID) [PMID 30804502]; LUC7L3 (BioGRID) [PMID 30804502]; LUZP4 (BioGRID) [PMID 25662211]; LYAR (BioGRID) [PMID 30804502]; MACO1 (BioGRID) [PMID 30804502]; MACROH2A1 (BIND/IntAct/BioGRID) [PMID 16107708, 24502978, 25417162, 27248496, 33961781]; MACROH2A2 (BioGRID) [PMID 33961781]; MAFF (BioGRID) [PMID 30804502]; MAFG (BioGRID) [PMID 30804502]; MAFK (BioGRID) [PMID 30804502]; MAGOH (IntAct/BioGRID) [PMID 23084401]; MAGOHB (BioGRID) [PMID 30804502]; MAGT1 (BioGRID) [PMID 30804502]; MALAT1 (BioGRID) [PMID 28973437]; MANF (BIND) [PMID 15688037]; MAP1B (BioGRID) [PMID 27248496]; MAP3K1 (IntAct) [PMID 14743216]; MAP3K3 (IntAct) [PMID 14743216]; MAP3K7 (BIND/IntAct) [PMID 14743216, 15688035].
H4C16 interacts with MAP4K4 (BioGRID) [PMID 35271311]; MAP7 (BioGRID) [PMID 30804502]; MAP7D1 (BioGRID) [PMID 30804502]; MAP7D3 (BioGRID) [PMID 30804502]; MAPK1 (BioGRID) [PMID 19847302]; MAPK3 (BioGRID) [PMID 19847302]; MAPKAPK3 (BIND) [PMID 15688037]; MAPT (IntAct) [PMID 35063084]; MARS1 (BIND) [PMID 15616580]; MATR3 (BioGRID) [PMID 30804502]; MAU2 (BioGRID) [PMID 30804502]; MAX (BioGRID) [PMID 30804502]; MAZ (BioGRID) [PMID 30804502]; MBD1 (BioGRID) [PMID 30804502]; MBD2 (BioGRID) [PMID 30804502]; MBD3 (BioGRID) [PMID 30804502]; MBD4 (BioGRID) [PMID 30804502]; MBD5 (BioGRID) [PMID 36180891]; MBD6 (BioGRID) [PMID 36180891]; MBIP (BioGRID) [PMID 30804502]; MBTD1 (IntAct/BioGRID) [PMID 27153538, 30804502]; MCCC1 (BioGRID) [PMID 30804502]; MCCC2 (BioGRID) [PMID 30804502]; MCM10 (BioGRID) [PMID 35271311]; MCM2 (IntAct/DIP/BioGRID) [PMID 19862764, 25963833, 26167883, 27248496, 28514442, 33961781].
H4C16 interacts with MCM3 (IntAct/BioGRID) [PMID 19862764]; MCM4 (IntAct/BioGRID) [PMID 19862764, 27248496, 28514442, 33961781]; MCM5 (IntAct/BioGRID) [PMID 19862764, 25963833]; MCM6 (IntAct/BioGRID) [PMID 19862764, 27248496, 28514442, 33961781]; MCM7 (IntAct/BioGRID) [PMID 19862764, 27248496, 28514442, 33961781]; MCPH1 (BioGRID) [PMID 30804502]; MCRS1 (BioGRID) [PMID 30804502]; MDC1 (BioGRID) [PMID 27248496, 30804502]; MDFI (BIND) [PMID 15688035]; MDM2 (BIND) [PMID 15546622, 15616580]; MDN1 (BioGRID) [PMID 27248496, 30804502]; ME1 (BIND) [PMID 15688035]; MEAF6 (BioGRID) [PMID 30804502]; MECOM (BioGRID) [PMID 23858473, 30804502]; MECP2 (BioGRID) [PMID 21278419, 30804502]; MED1 (BioGRID) [PMID 27248496, 30804502]; MED10 (BioGRID) [PMID 30804502]; MED13 (BIND) [PMID 15616580]; MED17 (BioGRID) [PMID 30804502]; MED29 (BioGRID) [PMID 30804502]; MED4 (BioGRID) [PMID 30804502]; MED6 (BioGRID) [PMID 30804502]; MED9 (BioGRID) [PMID 30804502]; MEN1 (BioGRID) [PMID 14992727, 30804502]; MEPCE (BioGRID) [PMID 29845934].
H4C16 interacts with METAP2 (BIND) [PMID 15616580]; METTL1 (DIP) [PMID 26751069]; METTL14 (IntAct/BioGRID) [PMID 29507755]; METTL3 (IntAct/BioGRID) [PMID 29507755]; MFAP1 (BioGRID) [PMID 30804502]; MGA (BioGRID) [PMID 30804502]; MGMT (BIND/BioGRID) [PMID 15765097, 16226712]; MICALL2 (BioGRID) [PMID 36307841]; MIDEAS (BioGRID) [PMID 30804502]; MIER1 (BioGRID) [PMID 30804502]; MIF (BioGRID) [PMID 27248496]; MIS18A (BIND) [PMID 15345777]; MISP (BioGRID) [PMID 30804502]; MITF (BioGRID) [PMID 30804502]; MKI67 (BioGRID) [PMID 30804502]; MKRN2 (BIND) [PMID 15688037]; MLH1 (BIND) [PMID 15688037]; MLLT1 (BioGRID) [PMID 25921070, 30804502]; MLX (BioGRID) [PMID 30804502]; MLXIP (BioGRID) [PMID 30804502]; MLXIPL (BioGRID) [PMID 30804502]; MME (BIND) [PMID 15688037]; MMS22L (IntAct/BioGRID) [PMID 28514442, 33961781]; MNT (BioGRID) [PMID 30804502]; MOGS (BioGRID) [PMID 30804502].
H4C16 interacts with MORF4L1 (BioGRID) [PMID 30804502]; MORF4L2 (BioGRID) [PMID 30804502]; MPG (BioGRID) [PMID 30804502]; MPHOSPH8 (BioGRID) [PMID 30804502, 35831314]; MRE11 (BioGRID) [PMID 27248496, 30804502, 32966758]; MRGBP (BioGRID) [PMID 30804502]; MRPS14 (BioGRID) [PMID 33961781]; MSANTD3 (BioGRID) [PMID 30804502]; MSH2 (BioGRID) [PMID 30804502]; MSH3 (BioGRID) [PMID 27248496, 30804502]; MSL1 (BioGRID) [PMID 30804502]; MSL2 (BioGRID) [PMID 21726816, 30804502]; MSL3 (BioGRID) [PMID 16227571, 20943666, 30804502]; MTA1 (IntAct/BioGRID) [PMID 26028330, 30804502]; MTA2 (IntAct/BioGRID) [PMID 21983900, 27248496, 30804502]; MTDH (BioGRID) [PMID 30804502]; MTF1 (BioGRID) [PMID 28416769]; MTF2 (BioGRID) [PMID 30804502]; MTNAP1 (BioGRID) [PMID 30804502]; MTO1 (BIND) [PMID 15688035]; MTREX (BioGRID) [PMID 30804502]; MTUS1 (BIND) [PMID 15765097]; MUS81 (BioGRID) [PMID 30804502]; MVP (BioGRID) [PMID 33961781]; MXD4 (BioGRID) [PMID 30804502].
H4C16 interacts with MXI1 (BioGRID) [PMID 30804502]; MYB (BioGRID) [PMID 29954426]; MYBBP1A (BioGRID) [PMID 27248496, 30804502]; MYBL2 (BioGRID) [PMID 30804502]; MYC (BIND/IntAct/BioGRID) [PMID 15765097, 23079660, 29467282, 30804502, 35013218, 36424410]; MYCN (BioGRID) [PMID 35013218]; MYH10 (BioGRID) [PMID 27248496]; MYH8 (IntAct/BioGRID) [PMID 28514442]; MYH9 (BioGRID) [PMID 30804502]; MYL6 (BioGRID) [PMID 30804502]; MYLK (BIND) [PMID 15765097]; MYLK2 (IntAct/BioGRID) [PMID 31980649]; MYO1E (BioGRID) [PMID 35271311]; MYPOP (BioGRID) [PMID 30804502]; NAA40 (IntAct/DIP/BioGRID) [PMID 25619998, 30804502, 33916271]; NAB2 (BIND) [PMID 15616580]; NAIF1 (BioGRID) [PMID 30804502]; NAP1L1 (IntAct/BioGRID) [PMID 24463511, 24502978, 27248496, 30902546]; NAP1L4 (BioGRID) [PMID 9325046, 27248496]; NAPSA (BioGRID) [PMID 30804502]; NASP (IntAct/BioGRID) [PMID 19862764, 20167597, 28514442, 29104064, 33961781, 34786730 and 1 more]; NAT10 (BioGRID) [PMID 30804502]; NBN (BioGRID) [PMID 30804502]; NCAM2 (BIND) [PMID 15345777]; NCAPD3 (BioGRID) [PMID 30804502].
H4C16 interacts with NCAPH (BioGRID) [PMID 27248496]; NCAPH2 (BioGRID) [PMID 30804502]; NCBP2 (IntAct/BioGRID) [PMID 30804502, 32960270]; NCBP2AS2 (BioGRID) [PMID 30804502]; NCBP3 (IntAct/BioGRID) [PMID 32960270, 34079125]; NCK1 (BioGRID) [PMID 35271311]; NCL (BioGRID) [PMID 30804502, 35831314]; NCLN (BioGRID) [PMID 30804502]; NCOA2 (BioGRID) [PMID 14747462]; NCOA3 (BioGRID) [PMID 11163245, 14747462]; NCOA4 (BIND) [PMID 15870692]; NCOA5 (BioGRID) [PMID 30804502]; NCOA6 (BioGRID) [PMID 30804502]; NCOR1 (BioGRID) [PMID 15832170, 30804502]; NCOR2 (BIND/BioGRID) [PMID 12840002, 15616580, 15832170, 30804502]; NDC1 (BioGRID) [PMID 30804502]; NDN (BioGRID) [PMID 32529326]; NDUFA5 (BioGRID) [PMID 30804502]; NDUFB10 (BioGRID) [PMID 30804502]; NDUFS6 (BioGRID) [PMID 30804502]; NDUFS8 (BioGRID) [PMID 30804502]; NEB (IntAct/BioGRID) [PMID 30021884]; NECAP1 (BioGRID) [PMID 35271311]; NEK1 (BIND) [PMID 15616580]; NEK2 (BioGRID) [PMID 29863498].
H4C16 interacts with NEMP1 (BioGRID) [PMID 30804502]; NFE2L2 (BioGRID) [PMID 30804502]; NFIA (BioGRID) [PMID 30804502]; NFIB (BioGRID) [PMID 30804502]; NFIC (BioGRID) [PMID 30804502]; NFIL3 (BioGRID) [PMID 30804502]; NFIX (BioGRID) [PMID 30804502]; NFKB1 (IntAct) [PMID 25609649]; NFKBIL1 (BioGRID) [PMID 30804502]; NFRKB (BioGRID) [PMID 30804502]; NFX1 (BioGRID) [PMID 17267499]; NFXL1 (BioGRID) [PMID 30804502]; NGDN (BioGRID) [PMID 30804502]; NHP2 (BioGRID) [PMID 30804502]; NIFK (BioGRID) [PMID 30804502]; NINL (BioGRID) [PMID 28718761]; NIP7 (BioGRID) [PMID 30804502]; NIPBL (BioGRID) [PMID 30804502]; NKRF (BioGRID) [PMID 30804502]; NKTR (BioGRID) [PMID 30804502]; NKX2-1 (BioGRID) [PMID 28192407]; NLGN1 (IntAct) [PMID 24502978]; NME2 (BioGRID) [PMID 27248496]; NOC2L (BioGRID) [PMID 16322561, 30804502]; NOL10 (BioGRID) [PMID 30804502].
H4C16 interacts with NOL11 (BioGRID) [PMID 30804502]; NOL7 (BioGRID) [PMID 30804502]; NOL8 (BioGRID) [PMID 30804502]; NOL9 (BioGRID) [PMID 30804502]; NOLC1 (IntAct/BioGRID) [PMID 24502978, 30804502]; NOM1 (BioGRID) [PMID 30804502]; NONO (BioGRID) [PMID 30804502]; NOP10 (BioGRID) [PMID 30804502]; NOP16 (BioGRID) [PMID 30804502]; NOP2 (BioGRID) [PMID 30804502]; NOP56 (BioGRID) [PMID 27248496, 30804502]; NOP58 (BioGRID) [PMID 27248496, 30804502]; NOP9 (BioGRID) [PMID 30804502]; NPAT (IntAct/BioGRID) [PMID 28514442, 33961781]; NPM1 (IntAct/BioGRID) [PMID 16107701, 19862764, 20080577, 24502978, 29104064, 30804502 and 2 more]; NPM3 (BioGRID) [PMID 30804502]; NR2C2 (BioGRID) [PMID 30463901, 30804502]; NR2F1 (BioGRID) [PMID 30804502]; NR3C1 (BioGRID) [PMID 35124280]; NR4A1 (BioGRID) [PMID 30804502]; NRIP1 (BIND) [PMID 15345777]; NSD1 (BioGRID) [PMID 21806967, 24412544, 25494638, 30804502]; NSD2 (BioGRID) [PMID 25494638, 30804502, 31248990]; NSD3 (BioGRID) [PMID 25494638, 30804502]; NSUN5P2 (IntAct) [PMID 24502978].
H4C16 interacts with NTHL1 (BioGRID) [PMID 30804502]; NTRK1 (BIND/BioGRID) [PMID 15870692, 25921289]; NTS (BIND) [PMID 15616580]; NUCKS1 (BioGRID) [PMID 35271311]; NUDCD2 (BioGRID) [PMID 32665550]; NUDT21 (BioGRID) [PMID 30804502]; NUMA1 (BioGRID) [PMID 27248496, 30804502, 35271311]; NUP107 (BioGRID) [PMID 30804502]; NUP133 (BioGRID) [PMID 30804502]; NUP153 (BioGRID) [PMID 27248496, 30804502]; NUP188 (BioGRID) [PMID 30804502]; NUP205 (IntAct) [PMID 24502978]; NUP214 (BioGRID) [PMID 30804502]; NUP43 (BioGRID) [PMID 30804502, 37689310]; NUP50 (BioGRID) [PMID 30804502]; NUP62 (BioGRID) [PMID 30804502]; NUP88 (BioGRID) [PMID 30804502]; NUP93 (BioGRID) [PMID 30804502]; NUP98 (BioGRID) [PMID 30804502]; NUPR1 (BioGRID) [PMID 32780723]; NUSAP1 (BioGRID) [PMID 30804502]; NXF1 (BioGRID) [PMID 30804502]; OBSL1 (BioGRID) [PMID 24711643]; OGT (BioGRID) [PMID 30804502]; ONECUT2 (BioGRID) [PMID 30804502].
H4C16 interacts with ORC1 (IntAct/BioGRID) [PMID 22398447, 30804502, 31160578, 34581668]; ORC2 (BioGRID) [PMID 20850016, 30804502]; ORC3 (BioGRID) [PMID 20850016, 27248496, 30804502]; ORC4 (BioGRID) [PMID 20850016]; ORC5 (BioGRID) [PMID 20850016, 30804502]; OSBP (BioGRID) [PMID 22863883]; OSBPL3 (BioGRID) [PMID 30804502]; OSTM1 (BIND) [PMID 15688035]; OTX1 (BioGRID) [PMID 30804502]; OVOL2 (BioGRID) [PMID 35896951]; PABPC1 (BioGRID) [PMID 35831314]; PABPC4 (BioGRID) [PMID 27248496]; PABPN1 (BioGRID) [PMID 30804502]; PADI4 (BIND) [PMID 15345777]; PAF1 (BioGRID) [PMID 30804502]; PAGE5 (BioGRID) [PMID 33961781]; PAGR1 (BioGRID) [PMID 30804502]; PAK1 (BIND/BioGRID) [PMID 15864311]; PAK2 (BioGRID) [PMID 21724829]; PALB2 (BioGRID) [PMID 30804502, 32041954]; PAM16 (BioGRID) [PMID 30804502]; PAN2 (BioGRID) [PMID 23398456]; PARP1 (IntAct/BioGRID) [PMID 19470756, 20525793, 24463511, 27248496, 30804502, 33961781 and 2 more]; PARP10 (BIND/BioGRID) [PMID 15674325]; PARP2 (BioGRID) [PMID 27248496, 30804502, 33961781].
H4C16 interacts with PATZ1 (BioGRID) [PMID 30804502]; PAX6 (BioGRID) [PMID 30804502]; PAXBP1 (BIND/BioGRID) [PMID 15345777, 30804502]; PAXIP1 (BioGRID) [PMID 30804502]; PBK (BIND) [PMID 15765097]; PBRM1 (BioGRID) [PMID 20368734, 27248496, 30804502]; PC (BioGRID) [PMID 30804502]; PCBP1 (BioGRID) [PMID 30804502]; PCBP2 (BioGRID) [PMID 30804502]; PCCA (BioGRID) [PMID 30804502]; PCGF1 (BioGRID) [PMID 30804502]; PCGF6 (BioGRID) [PMID 30804502]; PCNA (DIP/BioGRID) [PMID 26751069, 27248496]; PDCD11 (BioGRID) [PMID 30804502]; PDE10A (BIND) [PMID 15688035]; PDGFC (BIND) [PMID 15616580]; PDS5A (BioGRID) [PMID 27248496, 30804502]; PDS5B (BioGRID) [PMID 27248496]; PELP1 (BioGRID) [PMID 15456770, 30804502]; PENK (BIND) [PMID 15765097]; PES1 (BioGRID) [PMID 27248496]; PEX11B (BioGRID) [PMID 30804502]; PFDN5 (BIND) [PMID 15616580]; PGAM5 (BioGRID) [PMID 30804502]; PGR (BIND) [PMID 15019994].
H4C16 interacts with PHB1 (BioGRID) [PMID 27025967, 30804502]; PHC2 (BioGRID) [PMID 30804502]; PHC3 (BioGRID) [PMID 30804502]; PHF1 (BioGRID) [PMID 29846670]; PHF12 (BioGRID) [PMID 30804502]; PHF14 (BioGRID) [PMID 27248496, 30804502]; PHF2 (BioGRID) [PMID 30804502]; PHF20 (IntAct/BioGRID) [PMID 16415788, 22449972, 30804502]; PHF20L1 (IntAct) [PMID 16415788]; PHF21A (BioGRID) [PMID 30804502]; PHF3 (BioGRID) [PMID 30804502]; PHF5A (BioGRID) [PMID 30804502]; PHF6 (BioGRID) [PMID 27248496]; PHF8 (BioGRID) [PMID 20622853, 30804502]; PHGDH (BioGRID) [PMID 36147463]; PHIP (BioGRID) [PMID 29089422]; PHRF1 (BioGRID) [PMID 30804502]; PIGR (BioGRID) [PMID 34638806]; PIH1D1 (BioGRID) [PMID 28515276]; PINK1 (BioGRID) [PMID 31300519]; PITX1 (BioGRID) [PMID 30804502]; PKD2 (BIND) [PMID 15616580]; PKP3 (BioGRID) [PMID 30804502]; PLEKHA4 (BioGRID) [PMID 31091453]; PLRG1 (BioGRID) [PMID 27248496, 30804502].
H4C16 interacts with PML (BioGRID) [PMID 17239008]; PNISR (BioGRID) [PMID 30804502]; PNKP (BioGRID) [PMID 27248496, 30804502]; PNN (BioGRID) [PMID 30804502]; POGZ (BioGRID) [PMID 27248496, 30804502]; POLA1 (BioGRID) [PMID 30104407]; POLB (BioGRID) [PMID 30804502]; POLDIP3 (BioGRID) [PMID 27248496, 30804502]; POLE3 (BioGRID) [PMID 30804502]; POLR1A (BioGRID) [PMID 27248496]; POLR1C (BioGRID) [PMID 30804502]; POLR1E (BioGRID) [PMID 30804502]; POLR1G (BioGRID) [PMID 30804502]; POLR2A (BioGRID) [PMID 30804502, 35831314]; POLR2B (BioGRID) [PMID 30804502]; POLR2C (BioGRID) [PMID 30804502]; POLR2D (BioGRID) [PMID 30804502, 35271311]; POLR2E (BioGRID) [PMID 30804502]; POLR2F (BioGRID) [PMID 30804502]; POLR2H (BioGRID) [PMID 30804502]; POLR2I (BioGRID) [PMID 30804502]; POLR2K (BioGRID) [PMID 30804502]; POLR2L (BioGRID) [PMID 30804502]; POLR3E (BioGRID) [PMID 30804502]; POM121C (BioGRID) [PMID 30804502].
H4C16 interacts with POP1 (BioGRID) [PMID 27248496, 30804502]; POPDC2 (BIND) [PMID 15688037]; POT1 (BioGRID) [PMID 30804502]; PPAN (BioGRID) [PMID 27248496]; PPHLN1 (BioGRID) [PMID 30804502]; PPIG (BioGRID) [PMID 30804502]; PPIH (BioGRID) [PMID 30804502]; PPIL4 (IntAct) [PMID 30021884]; PPM1G (BioGRID) [PMID 22863883]; PPM1H (IntAct) [PMID 31663853]; PPP1CA (BioGRID) [PMID 30804502]; PPP1CB (BioGRID) [PMID 27248496, 30804502]; PPP1CC (BioGRID) [PMID 30344098, 30804502]; PPP1R10 (BioGRID) [PMID 30804502]; PPP2R1A (BioGRID) [PMID 27248496, 30804502]; PPTC7 (BioGRID) [PMID 33961781]; PQBP1 (BioGRID) [PMID 30804502]; PRAME (IntAct/BioGRID) [PMID 23460923]; PRC1 (BioGRID) [PMID 30804502, 31586073]; PRDM11 (BioGRID) [PMID 30804502]; PRDM13 (IntAct/BioGRID) [PMID 24981860]; PRDM2 (BIND/BioGRID) [PMID 15765097, 30804502]; PRDX3 (BioGRID) [PMID 27248496]; PREB (BioGRID) [PMID 30804502]; PRICKLE4 (BIND) [PMID 15688035].
H4C16 interacts with PRKAB2 (IntAct) [PMID 24625528]; PRKACB (BioGRID) [PMID 34244791]; PRKAR2A (BioGRID) [PMID 27248496]; PRKCA (IntAct) [PMID 32814053]; PRKCB (IntAct/BioGRID) [PMID 31980649]; PRKDC (IntAct/BioGRID) [PMID 24463511, 24502978, 27248496, 30804502]; PRKN (BioGRID) [PMID 24244333, 32929329, 35256949, 35509820]; PRMT1 (IntAct/DIP/BioGRID) [PMID 11387442, 12704081, 15911693, 17043108, 17264152, 17426288 and 5 more]; PRMT3 (BioGRID) [PMID 22863883]; PRMT5 (IntAct/DIP/BioGRID) [PMID 14559996, 15485929, 15670829, 18404153, 20951943, 23071334 and 4 more]; PRMT6 (BioGRID) [PMID 18079182, 23349634]; PRMT7 (BioGRID) [PMID 17048991]; PRMT8 (BioGRID) [PMID 16051612, 17925405]; PRP4K (BioGRID) [PMID 27248496, 30804502]; PRPF19 (BioGRID) [PMID 30804502]; PRPF3 (BioGRID) [PMID 27248496, 30804502]; PRPF31 (BioGRID) [PMID 27248496, 30804502]; PRPF38A (BioGRID) [PMID 30804502]; PRPF4 (BioGRID) [PMID 30804502]; PRPF40A (BioGRID) [PMID 30804502]; PRPF6 (BioGRID) [PMID 27248496, 30804502]; PRPF8 (BioGRID) [PMID 28515276, 30804502]; PRR12 (BioGRID) [PMID 30804502]; PRSS21 (BioGRID) [PMID 30804502]; PSCA (BIND) [PMID 15765097].
H4C16 interacts with PSIP1 (BioGRID) [PMID 30804502]; PSME4 (IntAct/BioGRID) [PMID 23706739, 32447347]; PSMG1 (BIND) [PMID 15345777]; PTBP1 (BioGRID) [PMID 30804502]; PTCD3 (BioGRID) [PMID 35831314]; PTPN13 (BIND) [PMID 15616580]; PTPN6 (BioGRID) [PMID 35938192]; PTPRF (IntAct/BioGRID) [PMID 30021884]; PTPRG (BIND) [PMID 15688037]; PTRH2 (BioGRID) [PMID 30804502]; PURA (BioGRID) [PMID 27248496]; PURB (BioGRID) [PMID 27248496]; PVT1 (BIND) [PMID 15765097]; PWP2 (IntAct) [PMID 24502978]; PWWP2A (BioGRID) [PMID 30804502]; PXK (BIND) [PMID 15688037]; PXN (BIND) [PMID 15163412]; PYHIN1 (IntAct/BioGRID) [PMID 25665578]; QARS1 (BioGRID) [PMID 27248496]; QSER1 (BioGRID) [PMID 30804502]; RAB1A (IntAct) [PMID 24502978]; RAB3B (BioGRID) [PMID 34079125]; RABL3 (BioGRID) [PMID 30804502]; RACGAP1 (BioGRID) [PMID 27248496, 30804502]; RACK1 (BioGRID) [PMID 20410295].
H4C16 interacts with RAD18 (BioGRID) [PMID 30804502, 31076518]; RAD21 (BioGRID) [PMID 22145905, 27248496, 30804502]; RAD23A (BioGRID) [PMID 32209475]; RAD23B (BioGRID) [PMID 27248496, 30804502]; RAD50 (BioGRID) [PMID 30804502]; RAD51B (BIND/IntAct) [PMID 14595808]; RAE1 (BioGRID) [PMID 30804502]; RAG1 (BioGRID) [PMID 20122409]; RAI1 (BioGRID) [PMID 27248496, 30804502]; RALBP1 (IntAct/BioGRID) [PMID 31980649]; RALY (IntAct/BioGRID) [PMID 24502978, 30804502]; RALYL (IntAct) [PMID 24502978]; RAN (IntAct/BioGRID) [PMID 30021884, 30804502]; RANBP2 (BioGRID) [PMID 27248496, 30804502]; RANGAP1 (BioGRID) [PMID 27248496, 30804502]; RAPGEF2 (BioGRID) [PMID 25332235]; RARA (BioGRID) [PMID 16107701, 20080577, 29104064, 30804502, 34079125, 35831314]; RARB (BIND) [PMID 15688037]; RASAL1 (BIND) [PMID 15616580]; RAVER1 (BioGRID) [PMID 30804502]; RB1 (IntAct/BioGRID) [PMID 19249677]; RBBP4 (BIND/IntAct/BioGRID) [PMID 8858152, 9427644, 12628926, 19862764, 23178455, 24920672 and 7 more]; RBBP5 (BioGRID) [PMID 27248496, 30804502]; RBBP6 (BioGRID) [PMID 30804502]; RBBP7 (IntAct/DIP/BioGRID) [PMID 9427644, 18571423, 19862764, 20953179, 28514442, 29104064 and 2 more].
H4C16 interacts with RBBP8 (BioGRID) [PMID 31636387]; RBFOX2 (BioGRID) [PMID 30804502]; RBM10 (BioGRID) [PMID 27248496, 30804502]; RBM14 (BioGRID) [PMID 30804502]; RBM15 (BioGRID) [PMID 30804502]; RBM15B (BioGRID) [PMID 30804502]; RBM17 (BioGRID) [PMID 30804502]; RBM22 (BioGRID) [PMID 30804502]; RBM25 (BioGRID) [PMID 30804502]; RBM27 (BioGRID) [PMID 30804502]; RBM28 (BioGRID) [PMID 30804502]; RBM3 (BioGRID) [PMID 30804502]; RBM39 (BioGRID) [PMID 28302793, 30804502]; RBM4 (BioGRID) [PMID 30804502]; RBM42 (BioGRID) [PMID 30804502]; RBM45 (IntAct/BioGRID) [PMID 26979993]; RBM5 (BioGRID) [PMID 30804502]; RBM7 (BioGRID) [PMID 30804502]; RBM8A (BioGRID) [PMID 30804502]; RBMS3 (BIND) [PMID 15688037]; RBMX (BioGRID) [PMID 30804502]; RBMX2 (BioGRID) [PMID 30804502]; RBPJ (BioGRID) [PMID 30804502]; RBSN (BIND) [PMID 15688037]; RBX1 (BioGRID) [PMID 22863883, 30349055, 30804502].
H4C16 interacts with RC3H1 (BioGRID) [PMID 30209976]; RC3H2 (BioGRID) [PMID 30209976]; RCC1 (IntAct/BioGRID) [PMID 20347844, 30021884, 30804502]; RCC2 (BioGRID) [PMID 30804502]; RCHY1 (BioGRID) [PMID 34091597]; RCOR1 (BioGRID) [PMID 30804502]; RCOR3 (BioGRID) [PMID 30804502]; RECQL4 (BioGRID) [PMID 29229926]; RECQL5 (BioGRID) [PMID 30804502]; REEP4 (BioGRID) [PMID 30804502]; REEP5 (BioGRID) [PMID 34079125]; REST (BioGRID) [PMID 27976729, 30804502]; RFC1 (BIND/BioGRID) [PMID 15616580, 27248496, 30804502]; RFC2 (BioGRID) [PMID 27248496, 30804502]; RFC3 (BioGRID) [PMID 27248496, 30804502]; RFC4 (BioGRID) [PMID 27248496, 30804502]; RFC5 (BioGRID) [PMID 27248496, 30804502]; RFWD3 (BioGRID) [PMID 30804502]; RFX5 (BioGRID) [PMID 30804502]; RFX7 (BioGRID) [PMID 30804502]; RFXANK (BioGRID) [PMID 30804502]; RFXAP (BioGRID) [PMID 30804502]; RGPD3 (BioGRID) [PMID 30804502]; RIC1 (IntAct) [PMID 24502978]; RIF1 (BioGRID) [PMID 27248496, 30804502].